Organism: Homo sapiens
Source: TransmiR v3, ChIP-seq

Level 1: binding at a predicted promoter (5):
hsa-mir-12136, hsa-mir-4451, hsa-mir-548al, hsa-mir-6799, hsa-mir-8089

Level 2: binding at a promoter supported by high-throughput data (3):
- hsa-mir-4727
- hsa-mir-4794
- hsa-mir-6866

Transcription factor: BCL6B (BCL6B transcription repressor)
